GO term: triglyceride metabolic process
Species: Gallus gallus
Database: Gene Ontology annotations
Description: The chemical reactions and pathways involving triglyceride, any triester of glycerol. The three fatty acid residues may all be the same or differ in any permutation. Triglycerides are important components of plant oils, animal fats and animal plasma lipoproteins.
Identifier: GO:0006641
Synonyms: triacylglycerol metabolic process; triacylglycerol metabolism; triglyceride metabolism
Parent terms: is a acylglycerol metabolic process
Child terms with annotated genes: triglyceride mobilization (2); triglyceride biosynthetic process (13); triglyceride catabolic process (15)
Aspect: biological process
Evidence codes: IBA biological aspect of ancestor; IEA electronic annotation

Genes annotated directly (2):
- CETP (cholesteryl ester transfer protein): involved in, IBA
- GK5 (glycerol kinase 5 (putative)): involved in, IBA

Genes annotated directly: involved in, IEA (5):
- LMF1 (lipase maturation factor 1)
- LPL (lipoprotein lipase)
- LOC107057318 (uncharacterized LOC107057318)
- APOA5 (apolipoprotein A5)
- SEL1L (SEL1L ERAD E3 ligase adaptor subunit)

Further genes annotated to more specific terms (28):
SIRT1, LPIN2, PNPLA1, APOB, GPAT2, GPAT3, GPAT4, PNPLA2, LPGAT1, APOC3, LOC771362, PNLIPRP1, PNPLA4, GPAM, LIPC, LIPG, LIPE, PNPLA1L, AGPAT2, MGLL, AGMO, LOC112533497, TMEM68, DGAT2, MOGAT1,
FABP4, LPIN1, PNLIPRP3
